# vitamin K metabolic process

Organism: Mus musculus
Source: Gene Ontology annotations
Aspect: biological process
Evidence codes: IBA biological aspect of ancestor; IDA direct assay; IEA electronic annotation; IGI genetic interaction; IMP mutant phenotype; ISO sequence orthology; ISS sequence or structural similarity

The chemical reactions and pathways involving any of the forms of vitamin K, quinone-derived vitamins which are involved in the synthesis of blood-clotting factors in mammals. Vitamin K substances share a methylated naphthoquinone ring structure and vary in the aliphatic side chains attached to the molecule.

Genes annotated directly (8):
- Aifm2 (apoptosis-inducing factor, mitochondrion-associated 2): acts upstream of or within, ISO | involved in, ISS; IEA; ISO
- Cbr1 (carbonyl reductase 1): involved in, ISS; ISO
- Cbr1b (carbonyl reductase 1B): involved in, ISO
- Cbr3 (carbonyl reductase 3): involved in, IEA; ISO
- Ggcx (gamma-glutamyl carboxylase): acts upstream of or within, ISO | involved in, IMP PMID:37171959; IBA; IEA; ISO
- Nqo1 (NAD(P)H dehydrogenase, quinone 1): involved in, IDA PMID:8999809; ISO; IEA
- Vkorc1 (vitamin K epoxide reductase complex, subunit 1): acts upstream of or within, IDA PMID:15879509; ISO | involved in, IMP PMID:19492146; IMP PMID:23928358; IEA; IBA; 1 more
- Vkorc1l1 (vitamin K epoxide reductase complex, subunit 1-like 1): acts upstream of or within, ISO | involved in, IDA PMID:23928358; IGI with Vkorc1 PMID:23928358; IEA; IBA; 1 more

Further genes annotated to more specific terms (2):
Cyp4f15, Ubiad1

Identifier: GO:0042373
Synonyms: vitamin K metabolism
Parent terms: is a ketone metabolic process
Child terms with annotated genes: vitamin K biosynthetic process (2); vitamin K catabolic process (4)
